Organism: Homo sapiens
Source: Probes & Drugs

Targets (7):
- CYP1A2 (cytochrome P450 family 1 subfamily A member 2): biochemical pActivity 6.3
- CYP2D6 (cytochrome P450 family 2 subfamily D member 6 (gene/pseudogene)): biochemical pActivity 5.55
- CYP2C19 (cytochrome P450 family 2 subfamily C member 19): biochemical pActivity 6.65
- NPC1 (NPC intracellular cholesterol transporter 1): biochemical pActivity 5.6
- RAB9A (RAB9A, member RAS oncogene family): biochemical pActivity 5.55
- CYP3A4 (cytochrome P450 family 3 subfamily A member 4): biochemical pActivity 6.85
- CYP2C9 (cytochrome P450 family 2 subfamily C member 9): biochemical pActivity 6.8

Compound: PD228492
